DYRK3
Homo sapiens, Harmonizome dataset PhosphoSitePlus Substrates of Kinases

dual-specificity tyrosine-(Y)-phosphorylation regulated kinase 3. This gene product belongs to the DYRK family of dual-specificity protein kinases that catalyze autophosphorylation on serine/threonine and tyrosine residues. The members of this family share structural similarity, however, differ in their substrate specificity, suggesting their involvement in different cellular functions. The encoded protein has been shown to autophosphorylate on tyrosine residue and catalyze phosphorylation of histones H3 and H2B in vitro. Alternatively spliced transcript variants encoding different isoforms have been identified. [provided by RefSeq, Jul 2008] (NCBI Entrez Gene Database, 8444)

Link: http://www.ncbi.nlm.nih.gov/gene/8444
Set type: kinase
Association: substrate-kinase associations from low-throughput or high-throughput phosphoproteomics data
Measurement: association by data aggregation

Genes (5):
- AKT1S1 (AKT1 substrate 1)
- CREB1 (cAMP responsive element binding protein 1)
- H3-3A (H3.3 histone A)
- SIRT1 (sirtuin 1)
- DYRK3 (dual specificity tyrosine phosphorylation regulated kinase 3)
